Organism: Homo sapiens
Source: ChEA3 tissue library, upper GI
Content: genes co-expressed with the factor in samples of this tissue

Co-expressed genes (300):
CACNA1H, TLN1, TNS1, SYNPO2, DAAM2, PRUNE2, PALLD, SORBS1, TMEM252, MYH11, JPH2, PLIN4, TACC1, FLNC, CCDC69, CHRDL1, GSN, HSPG2, MAOA, NIBAN1, GPX3, HMCN1, ITGA7, SVIL, RP11-41L14.1,
FLNA, LPP, ANTXR2, RP11-47G11.2, SOD3, PPP1R12B, PGM5, CNN1, RP11-114M1.3, FKBP5, IRAG1, CBX7, AOC3, PYGB, NT5DC3, MYO1C, CILP, SMTN, CSRP1, FBXO32, AC013264.1, HLF, PRELP, ATL3, KCNMA1,
GABRA5, SFRP5, HSPB7, ITGA5, MAMDC2, TNXB, RP11-730A19.9, TPM2, ZNF106, NRP2, C4A, DOCK11, C3, TAGLN, NACC2, LAMB2, TMTC1, ADCY5, C7, LRP1, HSPB8, AHNAK, COL4A6, ALDH1B1, SAMHD1,
FYCO1, HIPK3, MYOC, KLHL38, PKD1, ARHGEF17, KIF1C, CORO6, ADARB1, MBNL1, AQP1, HCRTR1, GPR150, CAVIN1, VWF, LTBP1, MYZAP, DMPK, ATP5PBP5, CST5, FNBP1, SUN2, SGMS2, DMD, RPL7L1P9,
RP11-958N24.1, TMEM47, RP11-545A16.3, KLF9, ACTN1, RP13-36G14.3, CLIC4, GXYLT1P3, KANK2, ASB2, RP11-541E12.1, CACNA1C, CNTNAP3P2, ITPR1, NTN1, RP11-379F4.1, PIP5K1C, ZBTB16, EHBP1L1, MSRB3, ITGB3, FGL2, ITGA1, ZHX3, PDK4,
PGR, SPEG, MICAL2, AOX1, CASQ2, CCN5, HAPLN2, SPA17P1, DES, ARRDC4, NKD1, SORBS2, ESYT2, COL8A2, SKI, CRIM1, WWTR1, ATP10A, ARHGAP10, PPP1R12C, KCNQ4, ATP8A2P2, DSTN, COL12A1, MCAM,
CPXM2, KITLG, GALNT15, PTGS1, PIK3R1, TGFBR2, IL6ST, SYDE2, MYLK, PPP1CB, PIGCP1, TCAF1P1, ADH1B, ATP8B2, SLMAP, RP11-578F21.10, GAS6, TIMP3, NCS1, ABCC1, AMOTL1, DUSP3, FHL1, EPHA7, TENT5B,
ITPKB, AC004945.1, PLEKHF1, GLUL, VCL, SEBOX, MEIS3P2, PTPRS, HSPB3, AF121897.4, RASL12, LAMC1, RP5-979D14.1, SRF, LCN6, GALNT18, PLN, RP11-438L7.3, LONRF1, AQP7P4, KCND3, HTR2B, PCDHGA4, INPP5A, RASD2,
AC013461.1, MRGPRD, F8, PBXIP1, EOGT, UBR4, LOC100421166, RP11-266L9.6, ASB5, RP11-1212A22.1, IGSF9B, KRT19P2, RASSF3, PARVA, STON1, TSC22D3, AC096949.1, C4B, SCARA5, RP11-514P8.6, RPS6KA2, ATP2B4, S1PR3, FKBP8, USP9X,
LAMA2, CADPS2, UBE2CP3, NFE2L1, MAP4, RP11-536P16.5, CYBRD1, JCAD, AC004076.9, PKD1P1, BPIFA2, RAB11FIP3, TXNIP, NRXN3, CSPG4, STK40, TEAD1, MACF1, PCNX1, LONRF3, CTD-2010I16.1, RHOB, VPS13D, ZYX, RBM17P2,
TGIF2P1, PDE5A, ARID5A, CALD1, DGKG, AGL, SLC27A6, OXCT2P1, CTD-2540L5.9, TMEM245, RP11-15E1.6, SORT1, RP11-195F19.29, FBLN2, TNS2, AMELX, DYNC1H1, HSPA2, RP5-874C20.7, PTPRB, CTB-133G6.1, PAGE4, PKHD1L1, SH3PXD2B, RYR2,
MAOB, RUSC2, DNASE1L1, ANXA6, GBP2, AHNAK2, SUMO2P8, POM121L14P, PTGIS, SLC38A1, PIK3R5, AC130360.8, JADE2, AC094019.4, TPM1, MAFK, A2M, FOSL2, NFASC, FAM90A20, AMOTL2, ERRFI1, TLR9, AC006538.4, EPAS1

Transcription factor: ZBTB47 (zinc finger and BTB domain containing 47)
